Organism: Homo sapiens
Source: Human Phenotype Ontology gene annotations

Genes with this phenotype in their diseases (3):
- ATR (ATR checkpoint kinase): Seckel syndrome 1 (OMIM:210600)
- PCNT (pericentrin): microcephalic osteodysplastic primordial dwarfism type II (OMIM:210720, occasional)
- PCYT1A (phosphate cytidylyltransferase 1A, choline): Spondylometaphyseal dysplasia-cone-rod dystrophy syndrome (ORPHA:85167, very frequent)

Further genes annotated to more specific terms (6):
- ERCC6 (ERCC excision repair 6, chromatin remodeling factor)
- SRCAP (Snf2 related CREBBP activator protein)
- EIF2AK3 (eukaryotic translation initiation factor 2 alpha kinase 3)
- TRPS1 (transcriptional repressor GATA binding 1)
- TONSL (tonsoku like, DNA repair protein)
- ERCC8 (ERCC excision repair 8, CSA ubiquitin ligase complex subunit)

Phenotype: Ivory epiphyses
Sclerosis of the epiphyses, leading to an increased degree of radiopacity (white or ivory appearance) in X-rays.
Identifier: HP:0010583
Synonyms: Epiphyseal sclerosis; Increased bone density in end part of bone
Parent terms: is a Abnormal epiphysis morphology
Child terms with annotated genes: Ivory epiphyses of the toes (1); Ivory epiphyses of the phalanges of the hand (6)
